Organism: Homo sapiens
Source: Enrichr library Rummagene signatures
Set type: gene sets mined from supplementary tables of open-access papers
Resource: https://rummagene.com/

Labelled up (1548):
AAGAB, ABCC4, ABCE1, ABCF3, ABHD17B, ABITRAM, ABL1, ABO, ACADS, ACAT1, ACSL1, ACTB, ACTG1, ACTR1A, ACVR1B, ADAT1, ADAT2, ADD1, ADD2, ADGRL1, ADM2, ADNP2, ADORA2B, AEN, AGAP3,
AGPAT2, AGPAT3, AIDA, AIG1, AIMP2, AK3, AK4, AK4P3, AKIP1, AKIRIN1, AKR1C1, AKR1C2, AKR1C3, AKR1C4, AKT1S1, ALG13, ALG2, ALG5, ALG8, ALG9, AMIGO2, AMMECR1, AMPD3, ANAPC11, ANAPC7,
ANKIB1, ANKRD13C, ANKRD28, ANPEP, ANXA4, AP1AR, AP1S2, AP2A1, AP2B1, AP3S2, APBB3, APC, APH1A, APLP2, APOL1, APOL2, APOL6, AQP3, AQR, ARAF, ARAP3, ARHGAP19, ARHGEF40, ARID1B, ARIH2,
ARMC1, ARMC8, ARNT, ARRB1, ARRB2, ARSB, ARV1, ASPSCR1, ASRGL1, ATAD2, ATAD2B, ATAD3A, ATAD3B, ATAD3C, ATE1, ATF4, ATG3, ATG4A, ATG4C, ATL3, ATMIN, ATP1B3, ATP2A2, ATP5F1A, ATP5F1C,
ATP5F1D, ATP5MJ, ATP5PD, ATP6AP1, ATP6V0A1, ATP6V0B, ATP6V0E1, ATP6V1B2, ATP6V1G1, ATRX, ATXN2L, ATXN7, AURKA, AXIN1, B3GAT3, B3GNT2, BABAM2, BAZ1A, BCAS2, BCAT1, BCL10, BCL2, BCL2L13, BCL7C, BCOR,
BCORL1, BDH2, BIRC8, BIVM, BLMH, BLOC1S3, BMAL1, BMI1, BMP2K, BOLA2, BOLA2B, BPGM, BRAF, BRD3OS, BRD4, BRD7, BRIX1, BRWD3, BST2, BTG3, BTN2A1, BTN2A2, BTN2A3P, BUB1, BZW1,
C1GALT1, CACNB2, CALCOCO2, CAMKMT, CAPN15, CAPN7, CAPZA2, CAPZB, CARD11, CARHSP1, CARS1, CASP6, CAST, CATSPER2, CBX1, CBX5, CCDC120, CCDC138, CCDC174, CCDC34, CCDC51, CCDC59, CCDC68, CCDC69, CCN1,
CCNA2, CCNC, CCND3, CCNI, CCNT1, CCNY, CCPG1, CCT2, CCT4, CCT5, CD53, CD69, CD81, CD84, CDAN1, CDC34, CDC40, CDC42EP4, CDC42SE2, CDC45, CDC7, CDC73, CDCA5, CDH18, CDK2,
CDK5RAP1, CDKN1B, CEBPG, CELF2, CEMIP2, CENATAC, CENPH, CENPQ, CENPW, CEP152, CEP162, CEP170, CEP85, CETN2, CFAP298, CFL1, CFLAR, CHAF1A, CHCHD3, CHCHD7, CHD7, CHEK1, CHMP1B, CHMP2B, CHP1,
CHST12, CHURC1, CIAO2B, CILK1, CIRBP, CKS1B, CLDN15, CLEC16A, CLP1, CLPTM1L, CLSPN, CMIP, CNBP, CNIH4, CNOT4, CNOT7, CNTROB, COA4, COA6, COBL, COG3, COG7, COMMD3-BMI1, COMMD7, COPS3,
COPS7B, COQ2, COQ4, COQ5, CORO1B, CORO7, COTL1, COX10, COX4I1, COX5B, COX6C, COX7A2L, COXFA4, CPEB4, CPED1, CPNE3, CPNE8, CPPED1, CPVL, CRADD, CREB1, CREB5, CREG1, CREM, CRTC1,
CRY2, CRYZ, CS, CSNK1A1, CSNK1D, CSTF2T, CTC1, CTDP1, CTH, CTNNBL1, CTSB, CUEDC2, CUL4B, CUTA, CUTC, CWC22, CWC25, CXXC5, CYB5R1, CYCS, CYFIP1, CZIB, DBN1, DBT, DCAF10,
DCAF11, DCAF17, DCAF6, DCP2, DCTN4, DDIAS, DDIT4, DDOST, DDX20, DDX21, DDX24, DDX5, DEAF1, DEK, DELE1, DENND10, DENND10P1, DENND11, DENND4A, DERL2, DESI2, DGAT2, DGCR8, DGKA, DHCR24,
DHODH, DHRS3, DHX32, DHX57, DISP1, DLK1, DLL3, DLST, DNA2, DNAI4, DNAJC16, DNAJC19, DNAJC4, DNAJC6, DNAL4, DNASE2, DNM1L, DOK1, DPH3, DPH3P1, DPM2, DPP7, DPY19L1, DPY19L4, DSG2,
DTL, DUSP28, DVL3, DYNC1I2, DYNLRB1, DYNLT2B, DYRK1B, E2F6, EBAG9, EBNA1BP2, ECD, ECH1, ECHDC1, ECHDC2, ECT2, EEA1, EEF1A1, EEF1A1P5, EEF1AKMT2, EFCAB11, EHBP1L1, EHD1, EI24, EID2B, EIF1,
EIF1B, EIF2AK4, EIF3E, EIF3H, EIF3I, EIF3J, EIF4G1, EIF4G2, EIF4H, EIF5A2, EIPR1, ELAC1, ELF1, ELMOD2, ELOB, ELOC, ELP2, ELP4, EMC1, EMC7, EMC8, EMG1, ENAH, ENO1, ENO2,
ENSA, ENTPD4, ENTR1, EPC2, EPCAM, EPHB6, ERGIC1, ERI1, ERI2, ERMAP, ERMP1, ETFDH, ETV1, ETV3, EXOSC10, EXOSC3, EXOSC4, EZH2, EZR, FAAP100, FAAP20, FADS1, FAF1, FAH, FAHD1,
FAM120A, FAM135A, FAM168B, FAM220A, FAM220BP, FAM241A, FAM89A, FANCC, FANCE, FANCG, FAR1, FARP2, FASTK, FBXL16, FBXL19, FBXO11, FBXO28, FDFT1, FDXR, FEM1B, FIP1L1, FKBP1A, FKBP1C, FLCN, FLNC,
FLVCR1, FMNL3, FMO1, FN3K, FNIP1, FNIP2, FNTA, FOXN3, FPGT, FRMD4A, FUOM, FXR1, FZD3, GABARAPL2, GABPA, GADD45B, GADD45GIP1, GALM, GAMT, GARS1, GAS2L1, GATA2, GATA3, GCH1, GCLC,
GDF11, GEMIN5, GET1, GFM1, GGA2, GGPS1, GIGYF2, GINS1, GLA, GLB1, GLIPR2, GLIS2, GLRX5, GLUD1, GLUD2, GLUL, GMCL1, GMCL2, GMFG, GNA13, GNAI3, GNAS, GNB2, GNB5, GNPTAB,
GOLGA3, GOLGA4, GOLIM4, GOLM2, GOLPH3, GON7, GORASP2, GOT1, GPALPP1, GPBP1, GPD2, GPR160, GPT2, GPX8, GRAMD1A, GRB10, GSE1, GSKIP, GSTO1, GTF2E2, GTF2F2, GTF2IRD2, GTF2IRD2B, GTF3C1, GTF3C3,
GUCD1, GULP1, GXYLT1, GYPA, GYPB, GYPC, GYPE, H1-2, H2AC4, H2AC8, H2AX, H2BC5, HADHA, HAPSTR1, HAT1, HAUS2, HBQ1, HBS1L, HDAC1, HDAC4, HDHD5, HEATR3, HELLS, HELQ, HERC1,
HERC4, HERPUD2, HHEX, HIF1A, HLCS, HM13, HMBOX1, HMGB3, HMMR, HNRNPA2B1, HNRNPAB, HNRNPF, HNRNPH1, HNRNPK, HNRNPM, HS2ST1, HS3ST3B1, HSD17B11, HSD3B7, HSDL1, HSP90AA1, HSP90AA4P, HSP90AB1, HSP90AB3P, HSPA13,
HSPA4, HSPA5, HSPA8, HSPD1, HTR1F, IBTK, ICE1, ICOSLG, ID3, IDH2, IDH3G, IER2, IFNGR1, IFRD1, IFT172, IFT46, IFT74, IFTAP, IGBP1, IGBP1C, IGF2BP2, IGFL2, IGFL3, IGFL4, IGSF8,
IKZF2, IKZF5, ILF2, IMMT, IMPDH1, ING5, INTU, IPO7, IPO9, IQCH, IQGAP2, IRAK4, IRF2BP2, IRGQ, ISOC2, ISY1, ISY1-RAB43, ITFG1, ITPKC, JADE1, JADE2, JAG2, JAGN1, JAK1, JUN,
KANSL3, KAT6A, KAZN, KBTBD7, KCNJ16, KCNK6, KCTD18, KCTD20, KDELR1, KDELR2, KDM3A, KDM5A, KDM6A, KHDRBS1, KIAA0753, KIAA1958, KIAA2013, KIDINS220, KIF13A, KIF16B, KIF21A, KIF2A, KIF3C, KIF4A, KIF4B,
KIF9, KLF10, KLHDC3, KLHL23, KLHL42, KLHL7, KMT2E, KPNA3, KPNA4, KPNA6, KRCC1, KTN1, L3HYPDH, LACTB, LAMTOR4, LARP1B, LARP7, LAS1L, LASP1, LCP1, LDHA, LEO1, LETM1, LHFPL2, LIMS1,
LIN52, LIN54, LIX1L, LMAN2, LMNA, LRBA, LRIF1, LRPPRC, LRRC8D, LRRCC1, LRRFIP1, LSG1, LSM10, LSM11, LSM4, LSM8, LTBP1, LTBP4, LTBR, LUC7L2, LUC7L3, LYAR, LYRM2, M6PR, MAD2L2,
MAGEA1, MAGEA10, MAGEA11, MAGEA12, MAGEA2, MAGEA2B, MAGEA3, MAGEA4, MAGEA6, MAGEA8, MAGEA9, MAGEA9B, MAGEB1, MAGEB2, MAGEB4, MAGED1, MAGI3, MAK16, MANEA, MAP1B, MAP3K20, MAP3K4, MAP4, MAPDA, MAPK1,
MAPK14, MAPK3, MAPK8, MAPKAPK5, MARCHF5, MARCHF9, MBOAT1, MBTD1, MCRIP2, MCRS1, ME2, MECP2, MED10, MED13, MED13L, MED17, MED19, MED20, MED4, MEIS2, METAP1, METAP1D, METTL1, METTL15, METTL15P1,
METTL23, METTL2A, METTL2B, METTL8, MFF, MFN2, MFSD1, MFSD6, MGAT5, MGST3, MID1IP1, MIER1, MIF4GD, MINDY1, MINDY2, MINDY3, MKS1, MLEC, MMADHC, MOB4, MORN1, MOSPD1, MOSPD3, MPC1, MPP1,
MR1, MRAP2, MRGBP, MRPL12, MRPL13, MRPL14, MRPL18, MRPL2, MRPL27, MRPL28, MRPL32, MRPL34, MRPL36, MRPL37, MRPL51, MRPS12, MRPS25, MRPS35, MSH3, MSL1, MSL2, MSX1, MT-CO1, MT-CO2, MT-ND2,
MTA2, MTDH, MTFMT, MTFR1L, MTG1, MTIF2, MTRR, MXD1, MYCBP2, MYDGF, MYH10, MYL12A, MYL12B, MYL4, MYO16, MYO3B, MYO6, MYO9A, MZT1, N4BP3, NAAA, NABP1, NAPG, NARS2, NAT14,
NAV1, NBN, NCAPG2, NCOA1, NDC80, NDRG1, NDUFA10, NDUFAF2, NDUFB1, NDUFB7, NDUFB8, NDUFB9, NEB, NEDD8, NEU3, NFIB, NFKB1, NFKBIB, NFYB, NHERF1, NIBAN1, NKTR, NME6, NMI, NMRAL1,
NMU, NOL10, NOL8, NOLC1, NOP53, NOTCH3, NPHP4, NPM1, NR2C2AP, NRIP3, NRROS, NSD3, NSFL1C, NSMAF, NSMCE1, NSMCE4A, NSUN4, NUCB1, NUDT15, NUDT16, NUDT4, NUDT5, NUDT9, NUP153, NUP155,
NUP205, NUP210, NVL, NXT2, OAF, OARD1, OAZ1, OCIAD1, ODAD4, ODF2, OFD1, OGDH, OGFOD1, OGFOD3, OLA1, ONECUT3, OPHN1, ORC6, OSBP2, OSBPL11, OSBPL9, OSR2, OSTC, OTUD3, OTUD4,
OXSR1, PABPC1, PABPC3, PAFAH1B1, PAGR1, PAICS, PAIP1, PALM, PANK3, PARG, PARPBP, PARS2, PATL1, PCGF5, PCK2, PCM1, PCNA, PCNX1, PDHB, PDIA3, PDIA6, PDS5A, PDSS1, PDZD8, PEA15,
PELI2, PELP1, PEPD, PER3, PET100, PEX6, PFAS, PFDN2, PFKP, PFN1, PGLS, PGRMC1, PHACTR2, PHACTR4, PHB2, PHF3, PHGDH, PHIP, PHOSPHO2, PIAS1, PICALM, PIERCE1, PIERCE2, PIGK, PIGX,
PIK3AP1, PIM3, PIN1, PITPNC1, PITRM1, PLD2, PLD6, PLEKHA3, PLEKHG2, PLK1, PLSCR1, PMAIP1, PNISR, PNO1, POGK, POGLUT2, POGZ, POLE, POLE4, POLR1C, POLR2A, POLR2E, POLR2F, POLR2J, POLR2J2,
POLR2J3, POLRMT, POMGNT2, POT1, PPA1, PPCS, PPFIBP1, PPM1A, PPM1E, PPM1H, PPM1L, PPP1R15B, PPP1R8, PPP2R1A, PPP2R2A, PPP3CA, PPP3R1, PPP4R3B, PPP6R3, PPT1, PRCC, PRELID2, PREPL, PRKAR2A, PRKCI,
PRKDC, PRMT2, PRORP, PROSER2, PRPF18, PRPF38A, PRPF39, PRPSAP2, PRR11, PSAT1, PSENEN, PSMA4, PSMB7, PSMD10, PSMD11, PSMD5, PSMD8, PSME1, PSME2, PSME3, PSMG1, PTAR1, PTBP3, PTCD3, PTP4A2,
PTPN1, PTPN11, PTPRC, PTTG1, PTTG1IP, PTTG2, PTTG3P, PUM3, PVR, PWWP2A, PXK, PXMP4, PYCR2, QKI, QSER1, R3HCC1L, RAB11A, RAB11FIP1, RAB18, RAB1A, RAB21, RAB30, RAB32, RAB5B, RAB5C,
RAB6A, RAB6C, RAB6D, RAB8B, RABEP1, RABIF, RAC3, RAD51C, RAE1, RALBP1, RALGAPA1, RAN, RANBP1, RANBP2, RAP1B, RAP1BL, RARS1, RASA4, RASA4B, RASSF7, RB1CC1, RBBP7, RBCK1, RBFOX2, RBM15B,
RBM25, RBPMS2, RCN2, RDH11, RECK, RECQL4, REEP5, RERE, REST, RFWD3, RFXAP, RGS16, RHBDD2, RHOQ, RIOK3, RIOX2, RIPK1, RNASE1, RNASEH2B, RNF11, RNF141, RNF144A, RNF146, RNF167, RNF217,
RNPS1, RO60, ROCK1, ROMO1, RPF2, RPL10A, RPL14, RPL18, RPL21, RPL22, RPL27, RPL29, RPL30, RPL31, RPL34, RPL38, RPL6, RPL7L1, RPL9, RPLP2, RPP14, RPP40, RPS10, RPS2, RPS27A,
RPS6KA3, RPS6KA5, RPUSD4, RRAGA, RRM2B, RSAD1, RSBN1L, RSL24D1, RTL6, RTRAF, RUNX1, RWDD1, RWDD4, RYBP, SACK1D, SACK1H, SAFB2, SAMHD1, SAMM50, SAMSN1, SASS6, SCAMP2, SCAMP3, SCAPER, SCARB1,
SCD, SCN4A, SCOC, SCYL2, SDC3, SDCCAG8, SDF4, SDHA, SDHB, SEC11A, SEC23B, SEC61A1, SEC61G, SEC63, SELENOI, SELENOK, SELENOS, SEMA6B, SENP6, SENP8, SERPINB9, SERTAD2, SET, SETD1A, SETD1B,
SETD2, SETD4, SETDB2, SETSIP, SETX, SF3A1, SF3B2, SF3B3, SF3B6, SH3BGRL2, SH3GLB1, SH3PXD2A, SHMT2, SIAH1, SIDT2, SIRT1, SIRT5, SIRT6, SKA1, SLAIN2, SLC13A3, SLC16A1, SLC18B1, SLC22A23, SLC25A23,
SLC25A33, SLC25A37, SLC25A39, SLC25A46, SLC27A2, SLC27A4, SLC30A10, SLC35A3, SLC35F6, SLC37A3, SLC39A14, SLC39A8, SLC39A9, SLC41A3, SLC43A1, SLC52A1, SLC52A2, SLC5A6, SLC6A19, SLIT2, SMAD7, SMAP1, SMARCA2, SMARCA4, SMARCD2,
SMCHD1, SMG7, SMIM1, SMIM14, SMIM30, SMIM7, SMPD4, SMYD3, SNAP23, SNRNP35, SNRPA1, SNRPF, SNU13, SNX1, SNX12, SNX30, SNX9, SOCS7, SON, SOSTDC1, SOX4, SP2, SPA17, SPART, SPAST,
SPC25, SPHK1, SPTBN2, SPTSSA, SREK1IP1, SRP72, SRSF11, SRSF2, SRSF3, SRSF4, SRSF5, SRSF7, SS18, SSRP1, ST13, ST13P4, ST13P5, ST6GALNAC1, STAM2, STAMBP, STARD7, STAT3, STAU2, STEAP1, STEAP1B,
STIP1, STOML2, STX4, STXBP2, STXBP5, SUDS3, SUGP2, SUGT1, SUMO1, SUPT6H, SWT1, SYCP2L, SYNGR2, TAF11, TAF15, TAL1, TANGO6, TARBP2, TASOR2, TATDN2, TBC1D16, TBL1XR1, TCAIM, TCF12, TCF15,
TCF3, TCF4, TCF7, TCP1, TCTN1, TDP1, TEAD3, TECR, TENT2, TENT5A, TF, TFE3, TGFB1, TGFBRAP1, TGOLN2, THADA, THG1L, THNSL1, THOC1, TIMM10B, TIMM13, TIMM8A, TJP1, TLCD4, TLE3,
TLE6, TLN1, TMED10, TMED6, TMEM109, TMEM143, TMEM14B, TMEM14C, TMEM14DP, TMEM14EP, TMEM150A, TMEM18, TMEM181, TMEM184B, TMEM184C, TMEM214, TMEM223, TMEM248, TMEM256, TMEM260, TMEM33, TMEM43, TMEM50A, TMEM50B, TMEM87B,
TMEM9, TMF1, TMUB1, TMX2, TNFRSF1B, TNFSF9, TNIP2, TNPO1, TNPO3, TNRC6A, TOGARAM1, TONSL, TOP2A, TOR1A, TP53RK, TPRA1, TPRKB, TRA2A, TRA2B, TRAF5, TRAK2, TRAM1, TRAPPC2, TRDMT1, TRIAP1,
TRIB1, TRIB3, TRIM13, TRIM14, TRIM38, TRIM41, TRIM56, TRIM7, TRMT2A, TRPM7, TRPV2, TRUB1, TRUB2, TSC1, TSLIG3B, TSPAN13, TST, TSTD3P, TTC21B, TTC32, TTLL12, TTPAL, TTYH3, TUBB4B, TUBGCP3,
TUBGCP4, TUT4, TWSG1, TXN, TXNDC9, UBA52, UBA6, UBE2A, UBE2D2, UBE2G2, UBE2K, UBFD1, UBN2, UBR3, UBXN1, UBXN6, UGCG, UGDH, UGP2, UPF3B, UQCC3, UQCR11, UQCRH, UQCRHL, URB2,
UROD, USP14, USP19, USP22, USP28, USP30, USP33, USP48, USP51, USP6NL, USP9X, UTP4, UTP6, VAPA, VAT1, VCL, VEZF1, VEZT, VKORC1, VMP1, VPS26B, VPS35, VPS36, VPS8, VRK1,
WASL, WBP2, WDR1, WDR33, WDR36, WDR5, WDR59, WDR5B, WDR75, WDR76, WIPF2, WRN, WTAP, XBP1, XIAP, XPA, XPNPEP1, XPO1, XPR1, XRCC3, XRCC6, YBX3, YLPM1, YME1L1, YPEL1,
YPEL5, YRDC, YTHDC2, YTHDF3, YWHAB, ZBED5, ZBTB25, ZBTB35, ZBTB37, ZBTB4, ZBTB41, ZBTB44, ZC3H13, ZC3H14, ZC3H18, ZC3H4, ZC3H7B, ZC3H8, ZCCHC9, ZCRB1, ZDHHC14, ZDHHC21, ZDHHC5, ZDHHC9, ZFAND1,
ZFAND3, ZFHX2, ZFP41, ZFX, ZGRF1, ZMAT3, ZMIZ1, ZNF136, ZNF148, ZNF263, ZNF268, ZNF274, ZNF280B, ZNF280C, ZNF280D, ZNF292, ZNF354B, ZNF383, ZNF436, ZNF445, ZNF467, ZNF473, ZNF48, ZNF484, ZNF486,
ZNF506, ZNF507, ZNF592, ZNF644, ZNF664, ZNF679, ZNF689, ZNF7, ZNF722, ZNF735, ZNF770, ZNF791, ZNF830, ZNG1A, ZNG1B, ZNG1C, ZNG1E, ZNG1F, ZNHIT6, ZNRF1, ZNRF3, ZPR1, ZYG11A

Set: PMC10235775-Table 2.xlsx-up-SYMBOL
Study: PMC10235775
